Disease: Prader-Willi syndrome due to imprinting mutation
Species: Homo sapiens
Database: Orphanet rare diseases and associated genes
Identifier: ORPHA:177910
Parent terms: is a Prader-Willi syndrome

Associated genes (5):
- SNRPN (small nuclear ribonucleoprotein polypeptide N): role in the phenotype, PMID:9634532
- NDN (necdin, MAGE family member): role in the phenotype, PMID:24039599
- MAGEL2 (MAGE family member L2): role in the phenotype, PMID:20301505
- SNORD115@: role in the phenotype, PMID:22495932 PMID:20301505 PMID:28296064
- SNORD116@: role in the phenotype, PMID:22495932
